Set: Negative Regulation of Programmed Cell Death (GO:0043069)
Species: Homo sapiens
Database: Enrichr library GO Biological Process 2026
Set type: genes annotated to a Gene Ontology biological process
Resource: http://www.geneontology.org/

Genes (410):
ACLY, ADGRG1, AHI1, AIFM2, AKT1, AKT2, AKT3, ALDH7A1, AMIGO2, ANG, ANGPT1, ANGPT4, ANGPTL4, ANKLE2, ANP32B, ANXA1, ANXA4, ANXA5, API5, APIP, AQP1, ARAF, AREL1, ARF4, ARHGAP10,
ARHGDIA, ARL6IP1, ARMC10, ASCL1, ASNS, ATAD3A, ATF5, ATG5, AVEN, AVP, AXL, AZU1, BABAM2, BAD, BAG1, BAG3, BAG4, BAK1, BARD1, BAX, BCL2, BCL2A1, BCL2L1, BCL2L10, BCL2L12,
BCL2L2, BCL3, BECN1, BFAR, BIRC2, BIRC3, BIRC5, BIRC6, BIRC7, BNIP1, BNIP2, BNIP3, BNIP3L, BOK, BRAF, CAAP1, CAMK2A, CAPN3, CARD14, CASP2, CASP7, CAT, CBL, CBX4, CCND2,
CD27, CD28, CD38, CD40LG, CD44, CD74, CDK1, CDSN, CEACAM5, CERKL, CFL1, CFLAR, CIAPIN1, CIB1, CITED2, CLEC5A, CLN3, COMP, COPS5, CREB1, CRIPTO, CRYAA, CRYAB, CTNNB1, CX3CL1,
DAB2, DAD1, DDAH2, DDRGK1, DDX3X, DHRS2, DKK1, DNAJA1, DNAJA3, DNAJC3, DPP8, DPP9, DSG2, DSTYK, EBI3, EGFR, EGLN3, EGR3, ERBB2, ERBB3, ERBB4, ERCC5, ERFE, EVI2B, FAIM2,
FANK1, FAS, FATE1, FCMR, FFAR4, FHL2, FIGNL1, FKBP8, FLNA, FLT4, FMN2, FOXA2, FOXE3, FOXO1, FSTL1, FTH1, FXN, GAS6, GATA1, GATA6, GCLC, GDNF, GHRL, GLO1, GMEB1,
GOLPH3, GPX4, GREM1, GRK5, GSK3B, GSTP1, HAX1, HCK, HDAC1, HDAC2, HDAC3, HGF, HIGD1A, HIGD2A, HIPK3, HMGA2, HMGN5, HMOX1, HNRNPK, HPN, HSP90B1, HSPA1A, HSPA1B, HSPA5, HSPA9,
HSPB1, HSPB2, HSPB6, HSPD1, HTR2B, HYPK, IER3, IFI6, IFIT3, IGF1, IGF1R, IL10, IL15, IL15RA, IL2, IL27, IL27RA, IL2RB, IL2RG, IL31RA, IL4, IL6, IL6ST, IL7, IL7R,
ITCH, KANK2, KAT2B, KHDC3L, KIF14, KLHL20, KRAS, KRT18, LACRT, LAMTOR5, LAPTM5, LEF1, LRP2, LTF, LTK, MAGEA4, MALT1, MAP4K4, MAPK8, MAPK8IP3, MAPKAP1, MCL1, MDM2, MECOM, MED1,
MET, MGMT, MIEN1, MIF, MLST8, MMP9, MPO, MRE11, MTDH, MTOR, MYC, MYDGF, MYO18A, NAA35, NAA38, NAIP, NCKAP1L, NFE2L2, NFKB1, NIBAN2, NKX2-5, NKX2-6, NME2, NOL3, NOTCH2,
NPM1, NQO1, NR1H4, NTRK1, NTSR1, NUAK2, NUGGC, NUP62, NUPR1, OPA1, OPN3, OSR1, PA2G4, PAGE4, PAK2, PAX2, PAX7, PDCD10, PDPN, PEPD, PHB2, PHIP, PIDD1, PIK3CA, PIK3R1,
PIM1, PIM2, PIM3, PKHD1, PLAUR, PLK1, PLK2, PLK3, POU3F3, POU4F1, PPIF, PPT1, PRAME, PRAP1, PRDM9, PRDX2, PRDX3, PRDX5, PRELID1, PRKAA1, PRKAA2, PRKCI, PRKCZ, PRKDC, PRLR,
PRMT1, PROC, PROK2, PRR5, PSAT1, PSEN1, PSMC5, PSMD10, PTK2, PTK2B, PTMA, PTMS, RAF1, RASA1, RELA, RHBDD1, RICTOR, RIPK1, RNF144B, RNF157, RPS3A, RPS6KA1, RPS6KA3, RPS6KB1, SC5D,
SCX, SEMA4D, SERPINB2, SERPINB9, SFRP1, SH3RF1, SH3RF2, SH3RF3, SHC1, SHH, SIAH2, SIRT1, SIX4, SLC25A1, SLC7A11, SMAD5, SMAD6, SMG9, SNCA, SND1, SOCS2, SOCS3, SON, SOX8, SOX9,
SPHK1, SPRY2, SQSTM1, SRC, STIL, SUPV3L1, TAF9, TAF9B, TAX1BP1, TBX3, TEK, TENT5B, TFAP2A, TFAP2B, TFRC, THBS1, TIGAR, TJP1, TM7SF3, TMBIM4, TMBIM6, TMEM109, TMEM14A, TMEM215, TMIGD1,
TNFAIP8, TNFRSF18, TNFRSF6B, TNFSF14, TNFSF18, TOPORS, TP53, TPT1, TREM2, TRIAP1, TSC22D1, TSLP, TXNDC5, UBE2Z, UFM1, USP40, VDAC1, VEGFA, VEGFB, VHL, VTCN1, WFS1, WNK3, WNT1, WNT5A,
WT1, XBP1, XIAP, XPNPEP1, YME1L1, YWHAZ, ZFAND6, ZNF16, ZNF268, ZNF830
